Organism: Homo sapiens
Source: Harmonizome dataset Reactome Pathways 2014
Set type: pathway

Genes (121):
IDUA, B4GALT4, CHST14, CHST2, GPC4, KERA, CSGALNACT1, SLC26A1, B3GNT2, HS6ST3, UST, HSPG2, NDST1, IDS, CHST7, GPC6, ARSB, SDC4, B3GALT6, CHST13, SDC1, LUM, HS3ST5, B4GALT3, AGRN,
GUSB, CSPG4, CHST11, GPC2, GPC3, HS6ST1, SLC35B3, SLC35B2, LYVE1, B3GAT3, B4GALT6, SLC35D2, HEXB, CHST3, HS3ST4, CD44, B3GAT1, FMOD, CHST15, HMMR, ST3GAL6, BCAN, PRELP, GLB1L, HS2ST1,
CHPF2, NAGLU, BGN, HYAL2, HYAL3, PAPSS1, GLB1, VCAN, HPSE2, HS3ST3A1, STAB2, HPSE, CHSY1, GXYLT1, DCN, SDC3, CSGALNACT2, PAPSS2, SDC2, HAS3, B3GNT1, SGSH, HS6ST2, ACAN, OMD,
CHP1, ST3GAL4, B4GALT1, NDST4, HS3ST1, HS3ST2, B3GNT4, OGN, SLC9A1, EXT2, GPC5, HS3ST6, ST3GAL3, B4GALT2, B4GALT5, CHSY3, CHST1, ST3GAL2, GXYLT2, GLCE, HYAL1, CHST9, CHPF, EXT1, HAS1,
ABCC5, HAS2, NCAN, B3GNT3, B3GNT7, B3GAT2, CHST12, NDST2, HS3ST3B1, CSPG5, NDST3, CHST6, DSE, HEXA, ST3GAL1, DSEL, B4GALT7, SLC26A2, GNS, GPC1, CHST5

Set: Defective EXT1 causes exostoses 1, TRPS2 and CHDS
Link: http://www.reactome.org/PathwayBrowser/#/R-HSA-3656253
